# GPI anchor binding

Organism: Macaca mulatta
Source: Gene Ontology annotations
Aspect: molecular function
Evidence codes: IEA electronic annotation; ISS sequence or structural similarity

Binding to a glycosylphosphatidylinositol anchor. GPI anchors serve to attach membrane proteins to the lipid bilayer of cell membranes.

Genes annotated directly (4):
- THY1 (Thy-1 cell surface antigen): enables, ISS
- PIGT (phosphatidylinositol glycan anchor biosynthesis class T): enables, IEA
- PIGU (phosphatidylinositol glycan anchor biosynthesis class U): enables, IEA
- GPAA1 (glycosylphosphatidylinositol anchor attachment 1): enables, IEA

Identifier: GO:0034235
Synonyms: glycosylphosphatidylinositol binding
Parent terms: is a phospholipid binding; is a glycolipid binding
